GO term: TRAPPII protein complex
Species: Rattus norvegicus
Database: Gene Ontology annotations
Description: A complex that mediates intra-Golgi traffic, Golgi exit, endosome-to-Golgi traffic, and the trafficking of autophagy proteins from Golgi to the phagophore assembly site. Binds to a component of the COPI coat. In yeast it includes the following subunits: Bet3 (as homodimer), Bet5, Tca17, Trs20, Trs23, Trs31, Trs33, Trs65, Trs120, Trs130. The whole complex is thought to dimerize with itself.
Identifier: GO:1990071
Parent terms: is a TRAPP complex; part of endosome; part of Golgi apparatus
Aspect: cellular component
Evidence codes: IBA biological aspect of ancestor; IEA electronic annotation; ISO sequence orthology

Genes annotated directly (2):
- Trappc10 (trafficking protein particle complex subunit 10): part of, IEA; IBA
- Trappc14 (trafficking protein particle complex subunit 14): part of, IBA; IEA; ISO

Genes annotated directly: part of, IBA (4):
- Trappc1 (trafficking protein particle complex subunit 1)
- Trappc2b (trafficking protein particle complex 2B)
- Trappc2l (trafficking protein particle complex subunit 2L)
- Trappc9 (trafficking protein particle complex subunit 9)
